Organism: Mus musculus (genes given as human orthologs)
Source: Harmonizome dataset Allen Brain Atlas Adult Mouse Brain Tissue Gene Expression Profiles
Set type: tissue
Association: gene-tissue associations by differential expression of gene across tissues
Measurement: gene expression by in situ hybridization

High expression (584):
CGREF1, CRIP3, USP39, MCEMP1, HK1, HSF5, TGFBR2, ISM1, CSTA, C14orf119, SNX30, CPEB2, GALNT2, EGFLAM, RNF111, FLT3LG, IRX4, FNDC8, BCHE, DISP1, RBM3, NLRC4, MIER1, SLC23A3, FOXS1,
RP1, LRRC47, GPALPP1, GTF2E1, SETD4, GCC1, ISCA2, MAST2, ACACA, MCRIP1, SPTSSA, EVA1C, CASTOR2, GPC5, RLIM, UGT1A6, DNAH14, CASP9, AGR3, GUCY2F, SLC6A2, S100A9, GREM2, XRRA1, DAND5,
ASB1, PPP2R2D, LPCAT1, KRT4, AARD, SNX10, PTPN11, ZNF628, CCDC158, SPX, RABEP1, JADE2, PSME3, ADPRM, TMEFF1, RAC3, WDR64, SLC10A2, UTS2R, RNF217, HCRTR1, TRIM66, SIRAL2, PKD2L1, VHL,
SAT2, BCAM, RIPK2, NOL7, NT5C1A, WIPI2, EPG5, WNT2, NUDT16L1, ATG2B, SDAD1, ERO1A, RRM2B, EMC10, SNRPD1, DDX31, TMEM61, RAB34, MRPL35, GTF2A1L, SNRPD3, GIP, TADA2B, MID1, CSGALNACT2,
TC2N, FBRSL1, CCL28, SERAC1, PYGM, RPS27A, GALNTL5, LIN7C, MFSD11, GARIN5A, GLB1, TMTC3, PHYKPL, SMAD9, MCM8, CCDC89, PSD4, SPAG4, SARS1, CYP2S1, SDHAF3, IL20RA, GABPA, RPS17, IRX3,
IFNLR1, PALS2, CAMP, AFDN, MGRN1, MAOA, STON2, CD180, SCG5, SCN7A, FTH1, ZNF622, CCT5, DBH, HMX1, ATRIP, SMG7, BBS5, CTBP2, DDX3X, S100A8, MAP9, ZNF180, MAGEB18, TTC38,
PATJ, TSKU, KCNE3, GLRA2, UAP1L1, DECR2, DNAJC25, COPZ2, EFCAB11, MRPL9, STX17, MASTL, FABP1, DNAJC4, VAMP3, PRR9, RDH16, GABPB1, RRAGB, SLC35E3, ALDH5A1, PTBP2, SAMD3, UCP3, NPAS1,
HACD1, DIS3, PPP6C, METTL9, TMEM132C, INTS12, ERP27, RRP15, METTL27, ARHGEF15, ANKRD34A, USP20, AURKAIP1, NBR1, ZBTB4, PNKP, SACK1D, SYCP2, TPH2, VEGFB, NAP1L3, RBM11, RIT2, LRRC46, CCDC97,
NDP, CAPN15, MRPL17, SLC35G2, CHCHD4, NHS, FEM1B, CRLS1, SPSB1, CDA, UCHL3, GRK4, CCT4, TONSL, ODAM, DGAT1, CHRAC1, TUBGCP3, EVX1, GTPBP4, MAST1, MICB, XTBD1, NEIL1, TP53I13,
DFFB, ZNF585A, MAGEB5, KLHL38, PFDN4, XDH, TM2D3, RASA1, TUBGCP4, SLC22A17, RCAN3, DNA2, PRKAR1A, GOT1L1, DAPK3, DSC2, PTGER3, LIG3, PTOV1, CNTNAP2, PRPF18, CHAF1B, RTP2, YES1, KIF17,
SEC24A, EBF3, H2BC7, ANKRD60, AMN1, KLF6, RNF166, ALDH1A3, RPL30, NSDHL, IRX1, ATP8B1, TIMM17B, PRODH2, DHX35, LRRC24, KIAA0319, MAFK, CYS1, CREBRF, RBMS3, CCDC138, UGT2B17, RPL12, MAP2K4,
MGAT4B, ABRA, ZNF276, ASL, MSS51, CRX, PRORP, MAP3K2, SEC23A, LIN28B, GNPDA1, SLC5A7, MAP3K8, ITFG2, PLCE1, DCAF6, MICALL2, MRGPRG, USPL1, GHDC, SLC30A4, ZNF142, SRSF1, RGS17, DAXX,
TM9SF4, MRM1, IFNK, TAOK2, FGFR1, CLPTM1, VAMP4, SPATA32, MB, PRKG2, CEBPG, CPNE1, ELAPOR2, ORMDL2, FBXL19, VEGFD, CLPP, DCAF5, RAB5C, PLIN2, TOR2A, SNX32, RFXANK, LOC728392, SLC6A4,
BICD1, FAM149A, SSB, TAF1, TRIM7, ATAD3A, VPS35, NSD2, GPT2, CLEC12B, PCDHGB1, USP34, AURKA, TMEM94, CYP4F2, ICE2, CHRNA7, IRX2, UCK1, PRKAR2A, HPRT1, INTS4, PTK6, ZNF329, PHOX2A,
IPO8, PSME2, LRRC58, ENPP4, SRP72, ADGRG7, FAN1, USP29, ZFHX4, TYSND1, H2BW2, UBQLN2, FFAR3, H2AZ2, PMVK, ZNF559-ZNF177, ZNF689, TGIF2LX, DDX11, PSME3IP1, TMEM69, SPICE1, DHX9, AKR1B1, PCDHB1,
LIN9, PANX1, INO80D, SPAG6, CCNO, VGF, OPRK1, CPXM1, CKAP4, FDFT1, ZNF275, TNFRSF10A, CHEK1, DTNA, TSC1, PIM2, AIDA, ZEB1, CHRNA5, MORF4L1, CD207, SKIC3, TNS1, TECR, PPY,
IDH3G, CD80, PDCD2, PDZD7, BBS1, CXCL2, OAT, TYW3, IDH1, SAXO4, LAX1, FBXO7, RHAG, GOLGB1, CRYBG2, BOLA1, SHOC1, HFM1, DENND3, IL10RB, ONECUT2, ABAT, ARRB2, KRT82, ZNF106,
ZNF35, EIF4A2, FBXO41, BRCA2, NSMAF, HYPK, ITPR2, SLC39A7, GP1BB, QNG1, TUFM, NCAM1, COL11A2, RAD51B, IGSF5, CEP170, KDM2A, NUP153, FGD5, TMX2, GATAD1, MOB4, ZNF235, DUSP23, OVGP1,
NUS1, SAMD15, ANKS3, EPB41L4A, PYGO1, HDAC6, SPATA24, LNPEP, C10orf53, UQCRFS1, MINDY1, HYAL2, ATXN2, NAE1, PCM1, CEACAM20, USP18, NKAIN2, MYBPH, SLC10A4, RUFY2, ACTBL2, RMDN2, DMAC2L, PTDSS1,
DNTTIP1, SPOCK2, OR56A4, PCDH10, DUSP10, PGM1, BCL2, SNRPN, RASA2, MAGED1, SPRY1, RPL31, HM13, ARHGEF10L, EEF1E1, TRIM14, VAV2, SERPINB7, TMEM192, TOP2B, RTL6, SH3RF1, BLTP1, PYGB, SLC18A3,
SCIN, ZNF786, HNF1A, DPEP3, SCML4, GAS2L1, HEXA, PAX7, ODF4, MFN2, PAFAH1B3, EN1, MRTFA, GYG1, HYOU1, MRPL50, YTHDC2, ITPKC, SUPT16H, RHOF, TARM1, DGKQ, FAM228B, KLHDC9, PTCHD1,
PPCS, ITGA8, CDH24, PRMT2, PPFIA1, PKP4, EYA2, ZNF827, CLK2, RPL14, GGNBP2, TSPAN32, RABGAP1, DARS1, DDX19B, NTN3, MAP1LC3A, DSG2, SRSF9, UBE2V2, TMEM243, RPL13A, PGK1, EMX2, PGRMC2,
ANXA10, NCAPG, SRI, CD83, P4HTM, STAG1, SFTPC, CHCHD1, DNAJC27, INKA1, RNF135, CHURC1, PSEN2, LRRC43, POLR3K, TJAP1, JAG2, PPFIBP2, MRPL24, LARP4, SLC16A12, AGO1, PNN, MAGED2, ATF3,
ALG14, CCT2, JRKL, TFF3, COPS3, TOR1AIP1, KYAT3, CDC50B, NHLH1

Low expression (386):
MDFIC, CLCA1, GRAP2, EBP, LAP3, INF2, ICAM2, SH2D4B, RNASEH2B, DCTPP1, PRSS23, PLEC, SPMIP10, MAB21L3, FEZF2, APOF, MPZL2, GNRHR, TNFRSF25, ABHD17C, CCL2, COL7A1, SGCE, EEFSEC, PHKG1,
DHRS11, NLRX1, DUOXA1, IL2RB, SMG5, COX10, CNKSR1, CWC15, MYBPC2, AREG, ATAD2, FBP1, SUSD6, CCDC154, HLF, SERPINA10, UBE2W, IL34, GTF2E2, CCDC77, EGFL6, CATSPERD, PDZK1, GDNF, PXK,
ZCCHC24, CXCL13, C5AR1, PHF21A, SLC38A11, NFYB, RIN2, TMEM181, AUP1, UGT1A3, YIPF7, IFT54, CSTF2T, LYG1, CPA1, CBX2, ZNF613, CXCL17, SEC14L3, ST8SIA2, LRP4, C1orf54, CCR5, CD4, CRYZ,
NXNL1, CRTC2, DCXR, SPATA2L, REEP4, RBM47, INPPL1, VMA22, HABP2, CLBA1, FRZB, CCN2, PARP3, METRNL, ZC3H12B, MICAL1, PAN3, TIAM2, DCBLD1, KIF18A, SCN11A, RGR, POU4F2, HAUS7, PARP14,
HERC6, GDF6, SOST, CCR9, KLF10, SULT1B1, INHBA, KRT8, PLA2G15, ATF7IP2, RETSAT, ITM2B, OTOA, GKN1, MATN4, KNG1, SMIM8, FCMR, GET4, CDC42EP1, NCSTN, RETN, AP4M1, FGD2, SIRT5,
TCAP, TEKT5, RPUSD1, OXGR1, LUM, ADI1, DDAH2, FBXO46, RBM39, PLA2G10, CST9L, ZSCAN20, INTS7, PDGFD, CEP290, PABPC4L, BCDIN3D, TMEM144, ALPI, CALHM4, SLCO4A1, SLC9A1, CCK, CINP, ADGRF4,
MRGPRX1, NEURL3, MAP7, DNAAF5, FNDC7, GUCA1B, ZNF148, TMEM202, DDIT4, MRPS18C, HHIPL2, ORC5, TAS2R46, DNAJB11, MBNL2, FBXO6, RUSC1, MYPN, WIPF1, TBX10, C6orf15, SLC44A3, ABCA4, HYCC1, PRND,
C19orf25, LHX6, EEPD1, C2, OSBPL6, POLE2, PHTF1, SDC4, NMI, UGT2A3, FABP6, HAUS1, STKLD1, SPMIP3, ISY1-RAB43, LPAR2, BLVRB, GET3, HEG1, CFAP52, FAHD1, MTMR12, TMEM121B, HEY2, STPG3,
TMEM17, LECT2, EAF2, KDF1, OCIAD2, XPA, VPS37C, SP6, HTRA1, BET1L, HGFAC, PRR5, PLEKHG5, GPX6, PPP1R9B, FOXH1, APOA4, PTDSS2, CENPT, FEM1A, GIN1, MED7, CSNK2A1, NRG4, PIPOX,
PI4K2B, OR51F2, OPRD1, AOX1, DHX33, ALG9, LARGE2, FREM1, LCA5L, PFN3, RLBP1, PDE6A, DPPA4, SLC1A2, LRRC57, OR13G1, CZIB, ZMAT5, STC1, MINDY3, LDLRAP1, KIF2C, STK4, RP1L1, MEDAG,
XRCC2, MTERF4, ARHGEF2, SH3BP1, RASGRP4, OR11A1, FHL2, OLFML3, HLA-A, TXLNB, BHLHA9, SNED1, CFD, TOR1B, ITGB3BP, KRT25, TRIB1, SDS, GPR152, SBNO2, NCAPH, A1CF, MORN2, SH3TC1, RALY,
NR4A1, PROS1, NMD3, ZNF22, MCOLN3, SLC35D3, C11orf24, NOL11, MGME1, AIF1L, SERTAD3, GFPT2, ID3, ZNF623, TRPA1, ZFAND5, MED25, PAPOLB, MRI1, SORT1, MROH6, ANGPT2, ARHGAP22, TGIF2, BCL7C,
NPBWR1, PROZ, CSAD, IL31RA, POLE3, POP5, BAMBI, OR2C1, CCDC157, USP16, CD302, FUCA2, ATN1, TDRD3, ME2, NANP, ELOVL3, RBP4, ETFBKMT, GGT1, EPN2, EXTL3, APPBP2, CD96, SCFD2,
SURF6, DNASE2B, TMEM11, LILRA5, ARHGAP10, ACE2, HYCC2, CYREN, TRIB2, ZNF32, REEP2, CDC20, HOXC12, NRAS, DERL2, MPG, ACADVL, RCN3, INO80, EXO5, AADAC, CCNG1, CDK19, RPS6KB2, LRMDA,
ACOT12, TSLIG3A, TEP1, TAP1, PDC, EMSY, HNF4A, COA8, CYP3A5, SFTPA1, VPS16, FYB2, ARF5, QRFP, MAN2A1, DLX1, ZWILCH, HIP1, PARD3B, ALPL, ANKRD22, ZBTB35, TXNDC2, PIK3R1, OR8H1,
FBXO47, GTSF1L, SLC30A1, SERPINB9, PDZRN3, SNTB2, GLP2R, PRELID2, DOK3, SLC33A2, NPL

Set: nucleus of Barrington
